Organism: Danio rerio
Source: Alliance of Genome Resources curated wild-type expression (part 2 of 3)
Aspect: zebrafish anatomy

Genes expressed here, continued:
- fbln8: (Larval:Protruding-mouth, RNA in situ) PMID:24694933
- fgfrl1a: (Segmentation:1-4 somites, RNA in situ); (Segmentation:5-9 somites, RNA in situ); 2 more
- lifrb: (Pharyngula:Prim-5, RNA in situ) PMID:18201692
- far1: (Segmentation:20-25 somites, RNA in situ); (Segmentation:14-19 somites, RNA in situ); 2 more
- dag1: (Segmentation:10-13 somites, RNA in situ) PMID:12091319; (Segmentation:10-13 somites, RNA in situ); 3 more
- kdelr3: (Segmentation:14-19 somites, RNA in situ); (Segmentation:10-13 somites, RNA in situ); 5 more
- pde10a: (Segmentation:26+ somites, RNA in situ); (Segmentation:14-19 somites, RNA in situ); 4 more
- loxl3a: (Larval:Day 5, RNA in situ) PMID:17543297
- bhlhe40: (Pharyngula:High-pec, RNA in situ) PMID:16678499; (Hatching:Pec-fin, RNA in situ) PMID:16678499; 2 more
- cdc25b: (Gastrula:Bud, RNA in situ) PMID:17969147; (Segmentation:10-13 somites, RNA in situ) PMID:17969147; 1 more
- zgc:92242: (Segmentation:14-19 somites, RNA in situ)
- egf: (Segmentation:14-19 somites, RNA in situ)
- myo1d (myosin 1D): (Segmentation:20-25 somites, RNA in situ) PMID:29769531; (Segmentation:5-9 somites, RNA in situ) PMID:29769531
- gsna: (Segmentation:1-4 somites, RNA in situ); (Segmentation:10-13 somites, RNA in situ); 2 more
- cabp2a: (Larval:Day 5, RNA in situ) PMID:23341937
- daam1b: (Segmentation:10-13 somites, RNA in situ); (Segmentation:1-4 somites, RNA in situ); 1 more
- nr6a1a: (Segmentation:14-19 somites, RNA in situ) PMID:40610405; (Segmentation:20-25 somites, RNA in situ) PMID:40610405
- hif1ab: (Hatching:Pec-fin, RNA in situ) PMID:16997637; (Pharyngula:Prim-15, RNA in situ) PMID:16997637; 7 more
- agrn: (Segmentation:1-4 somites, RNA in situ); (Segmentation:26+ somites, RNA in situ); 9 more
- disc1: (Pharyngula:Prim-5, RNA in situ) PMID:19570850; (Segmentation:5-9 somites, RNA in situ) PMID:21859895; 1 more
- myo1ca: (Larval:Protruding-mouth, RNA in situ) PMID:23715127
- si:ch211-204c21.1: (Segmentation:5-9 somites, RNA in situ); (Pharyngula:Prim-25, RNA in situ); 7 more
- tmod2: (Hatching:Long-pec, RNA in situ) PMID:37891482; (Pharyngula:Prim-15, RNA in situ) PMID:37891482
- gpx7: (Segmentation:5-9 somites, RNA in situ); (Segmentation:10-13 somites, RNA in situ); 5 more
- arf5 (ADP-ribosylation factor 5): (Segmentation:1-4 somites, RNA in situ); (Segmentation:14-19 somites, RNA in situ); 2 more
- hspa5: (Segmentation:10-13 somites, RNA in situ); (Segmentation:14-19 somites, RNA in situ); 5 more
- crtap: (Segmentation:1-4 somites, RNA in situ); (Segmentation:5-9 somites, RNA in situ); 2 more
- znfl1: (Segmentation:10-13 somites, RNA in situ); (Segmentation:1-4 somites, RNA in situ); 1 more
- fn1b (fibronectin 1b): (Pharyngula:Prim-15, RNA in situ); (Pharyngula:Prim-25, RNA in situ); 1 more
- loxl2b: (Segmentation:20-25 somites, RNA in situ); (Segmentation:20-25 somites, RNA in situ) PMID:17543297; 9 more
- dtna: (Segmentation:10-13 somites, RNA in situ) PMID:18042440
- grem1a: (Segmentation:14-19 somites, RNA in situ) PMID:15749084; (Segmentation:10-13 somites, RNA in situ) PMID:15749084
- csnk1db: (Segmentation:14-19 somites, RNA in situ); (Segmentation:1-4 somites, RNA in situ); 3 more
- im:7150401: (Segmentation:14-19 somites, RNA in situ); (Segmentation:1-4 somites, RNA in situ); 2 more
- hipk2: (Segmentation:1-4 somites, RNA in situ); (Segmentation:5-9 somites, RNA in situ); 2 more
- rhoca: (Segmentation:1-4 somites, RNA in situ); (Segmentation:10-13 somites, RNA in situ); 1 more
- hsp90b1 (heat shock protein 90 beta family member 1): (Segmentation:20-25 somites, RNA in situ); (Segmentation:14-19 somites, RNA in situ)
- id1: (Segmentation:10-13 somites, RNA in situ); (Segmentation:14-19 somites, RNA in situ); 5 more
- prps1b: (Larval:Day 5, RNA in situ) PMID:27425195
- pdia3 (protein disulfide isomerase family A, member 3): (Segmentation:5-9 somites, RNA in situ); (Segmentation:14-19 somites, RNA in situ); 5 more
- f2rl1.2: (Hatching:Long-pec, RNA in situ) PMID:21181945
- si:dkey-222f8.3: (Pharyngula:Prim-25, RNA in situ); (Segmentation:26+ somites, RNA in situ); 3 more
- cyp2y3: (Segmentation:14-19 somites, RNA in situ)
- anxa11a: (Segmentation:10-13 somites, RNA in situ); (Segmentation:1-4 somites, RNA in situ); 2 more
- rras2: (Segmentation:1-4 somites, RNA in situ); (Segmentation:14-19 somites, RNA in situ); 2 more
- im:7155668: (Segmentation:5-9 somites, RNA in situ); (Segmentation:14-19 somites, RNA in situ); 2 more
- hoxb1b: (Segmentation:10-13 somites, RNA in situ); (Segmentation:1-4 somites, RNA in situ); 2 more
- gpd1b: (Segmentation:10-13 somites, RNA in situ); (Segmentation:5-9 somites, RNA in situ); 2 more
- csrp1a: (Segmentation:1-4 somites, RNA in situ); (Segmentation:14-19 somites, RNA in situ); 2 more
- surf4l: (Segmentation:26+ somites, RNA in situ); (Segmentation:14-19 somites, RNA in situ); 5 more
- twist2: (Segmentation:14-19 somites, RNA in situ); (Segmentation:5-9 somites, RNA in situ); 4 more
- dmrt2a: (Segmentation:5-9 somites, RNA in situ); (Segmentation:10-13 somites, RNA in situ); 1 more
- arl1: (Segmentation:10-13 somites, RNA in situ); (Segmentation:14-19 somites, RNA in situ); 2 more
- nrp1a: (Segmentation:5-9 somites, RNA in situ) PMID:16860789
- ablim3: (Segmentation:1-4 somites, RNA in situ); (Segmentation:14-19 somites, RNA in situ); 2 more
- foxj1a: (Pharyngula:Prim-5, RNA in situ); (Segmentation:5-9 somites, RNA in situ); 3 more
- abca1b: (Segmentation:1-4 somites, RNA in situ); (Segmentation:5-9 somites, RNA in situ); 2 more
- spon2b: (Pharyngula:Prim-25, RNA in situ) PMID:15677724
- golga5: (Segmentation:1-4 somites, RNA in situ); (Segmentation:14-19 somites, RNA in situ); 2 more
- gtpbp1l: (Segmentation:1-4 somites, RNA in situ); (Segmentation:14-19 somites, RNA in situ); 2 more
- im:7138446: (Segmentation:5-9 somites, RNA in situ); (Segmentation:14-19 somites, RNA in situ); 2 more
- nansa: (Segmentation:10-13 somites, RNA in situ); (Segmentation:5-9 somites, RNA in situ); 1 more
- degs1: (Segmentation:10-13 somites, RNA in situ); (Segmentation:14-19 somites, RNA in situ); 2 more
- itgb1b: (Segmentation:1-4 somites, RNA in situ); (Segmentation:5-9 somites, RNA in situ); 1 more
- adipoqb: (Pharyngula:Prim-25, RNA in situ) PMID:18489000; (Hatching:Pec-fin, RNA in situ) PMID:18489000
- atp6ap2: (Segmentation:26+ somites, RNA in situ); (Segmentation:20-25 somites, RNA in situ); 1 more
- wu:fc18c07: (Segmentation:5-9 somites, RNA in situ); (Segmentation:14-19 somites, RNA in situ)
- loxl5a: (Larval:Day 5, RNA in situ) PMID:17543297
- col5a3a: (Pharyngula:Prim-15, RNA in situ) PMID:20102740; (Segmentation:14-19 somites, RNA in situ) PMID:20647059; 2 more
- elob: (Segmentation:5-9 somites, RNA in situ); (Segmentation:14-19 somites, RNA in situ); 2 more
- mctp1b (multiple C2 domains, transmembrane 1b): (Pharyngula:Prim-5, RNA in situ) PMID:32001375
- elovl1b: (Segmentation:20-25 somites, RNA in situ); (Pharyngula:Prim-5, RNA in situ); 4 more
- cd164: (Segmentation:20-25 somites, RNA in situ); (Pharyngula:Prim-5, RNA in situ); 7 more
- p4ha2 (procollagen-proline, 2-oxoglutarate 4-dioxygenase (proline 4-hydroxylase), alpha polypeptide 2): (Pharyngula:Prim-5, RNA in situ); (Segmentation:26+ somites, RNA in situ); 2 more
- pard6gb: (Segmentation:5-9 somites, RNA in situ); (Segmentation:14-19 somites, RNA in situ); 2 more
- nfatc1 (nuclear factor of activated T cells 1): (Pharyngula:Prim-5, RNA in situ) PMID:22119054
- tncb: (Segmentation:14-19 somites, immunohistochemistry) PMID:16110513
- dmxl2: (Segmentation:5-9 somites, RNA in situ) PMID:24802872; (Segmentation:1-4 somites, RNA in situ) PMID:24802872
- pdgfbb: (Segmentation:10-13 somites, RNA in situ); (Segmentation:5-9 somites, RNA in situ); 5 more
- pacsin3: (Segmentation:14-19 somites, RNA in situ); (Segmentation:1-4 somites, RNA in situ) PMID:19997509; 11 more
- snx4: (Segmentation:10-13 somites, RNA in situ); (Segmentation:1-4 somites, RNA in situ); 2 more
- dnajc3a (DnaJ heat shock protein family (Hsp40) member C3a): (Segmentation:14-19 somites, RNA in situ); (Segmentation:5-9 somites, RNA in situ); 2 more
- atp7a: (Segmentation:5-9 somites, RNA in situ) PMID:16890543; (Pharyngula:Prim-5, RNA in situ) PMID:16890543
- ada2b: (Hatching:Long-pec, RNA in situ) PMID:24552284
- prdm1a: (Segmentation:14-19 somites, RNA in situ)
- cast: (Segmentation:10-13 somites, RNA in situ); (Segmentation:1-4 somites, RNA in situ); 2 more
- fryb: (Segmentation:14-19 somites, RNA in situ); (Segmentation:1-4 somites, RNA in situ); 5 more
- mapk15: (Pharyngula:Prim-5, RNA in situ) PMID:16774848; (Segmentation:10-13 somites, RNA in situ) PMID:16774848; 1 more
- dact2: (Gastrula:Bud, RNA in situ) PMID:39570288
- tln1: (Pharyngula:Prim-5, RNA in situ); (Segmentation:14-19 somites, RNA in situ); 5 more
- scfd1: (Pharyngula:Prim-5, RNA in situ) PMID:27851892; (Segmentation:14-19 somites, RNA in situ) PMID:27851892; 1 more
- sh3bgrl: (Hatching:Long-pec, RNA in situ) PMID:27233781
- ghrb: (Pharyngula:Prim-15, RNA in situ) PMID:20230916; (Hatching:Long-pec, RNA in situ) PMID:20230916
- col5a1: (Pharyngula:Prim-15, RNA in situ) PMID:20102740; (Larval:Protruding-mouth, RNA in situ) PMID:20102740; 1 more
- mlf1: (Segmentation:1-4 somites, RNA in situ); (Segmentation:5-9 somites, RNA in situ); 1 more
- cldn7b (claudin 7b): (Pharyngula:Prim-15, RNA in situ); (Pharyngula:Prim-25, RNA in situ)
- grk3: (Segmentation:5-9 somites, RNA in situ) PMID:18815277
- im:6912512: (Segmentation:10-13 somites, RNA in situ); (Segmentation:14-19 somites, RNA in situ); 2 more
- septin15: (Segmentation:5-9 somites, RNA in situ); (Segmentation:14-19 somites, RNA in situ)
- sb:cb222: (Segmentation:10-13 somites, RNA in situ); (Segmentation:14-19 somites, RNA in situ); 2 more
- si:busm1-57f23.1: (Segmentation:14-19 somites, RNA in situ)
- id:ibd5148: (Pharyngula:Prim-5, RNA in situ)
- fxyd3: (Segmentation:14-19 somites, RNA in situ)
- slc35b4: (Segmentation:10-13 somites, RNA in situ); (Segmentation:5-9 somites, RNA in situ); 1 more
- tmem45a: (Segmentation:10-13 somites, RNA in situ); (Segmentation:5-9 somites, RNA in situ); 1 more
- tpm3: (Segmentation:14-19 somites, RNA in situ)
- gmppab: (Segmentation:10-13 somites, RNA in situ); (Segmentation:5-9 somites, RNA in situ); 2 more
- gon4lb: (Larval:Protruding-mouth, RNA in situ) PMID:32848183; (Hatching:Long-pec, RNA in situ) PMID:32848183
- ndfip1: (Segmentation:14-19 somites, RNA in situ)
- gorasp1a: (Segmentation:1-4 somites, RNA in situ); (Segmentation:5-9 somites, RNA in situ); 2 more
- tfe3b: (Pharyngula:Prim-25, RNA in situ); (Pharyngula:Prim-15, RNA in situ)
- lamp1b: (Pharyngula:Prim-5, RNA in situ) PMID:31980602
- pak1 (p21 protein (Cdc42/Rac)-activated kinase 1): (Pharyngula:Prim-5, RNA in situ); (Pharyngula:Prim-5, RNA in situ) PMID:17573532; 6 more
- col27a1a: (Pharyngula:Prim-5, RNA in situ); (Pharyngula:Prim-5, RNA in situ) PMID:20041163; 13 more
- cd276: (Segmentation:5-9 somites, RNA in situ); (Segmentation:14-19 somites, RNA in situ); 2 more
- znf385b: (Segmentation:26+ somites, RNA in situ); (Segmentation:20-25 somites, RNA in situ); 2 more
- nav3: (Segmentation:20-25 somites, RNA in situ); (Segmentation:26+ somites, RNA in situ); 1 more
- ryk: (Larval:Day 4, RNA in situ) PMID:20660632
- lama1: (Segmentation:14-19 somites, RNA in situ) PMID:21246659; (Larval:Protruding-mouth, RNA in situ) PMID:22859503; 2 more
- zgc:113210: (Larval:Protruding-mouth, RNA in situ) PMID:19693699; (Hatching:Long-pec, RNA in situ) PMID:19693699
- yap1: (Segmentation:1-4 somites, RNA in situ); (Segmentation:14-19 somites, immunohistochemistry) PMID:29283341; 5 more
- plod1a: (Pharyngula:Prim-5, RNA in situ) PMID:17056240; (Segmentation:14-19 somites, RNA in situ) PMID:17056240; 2 more
- serpinf1: (Segmentation:14-19 somites, RNA in situ); (Segmentation:5-9 somites, RNA in situ); 2 more
- aldh3a2b: (Segmentation:1-4 somites, RNA in situ); (Segmentation:10-13 somites, RNA in situ); 2 more
- agfg2: (Pharyngula:Prim-5, RNA in situ); (Segmentation:26+ somites, RNA in situ); 2 more
- rprmb: (Pharyngula:Prim-15, RNA in situ) PMID:28562620
- parp3: (Segmentation:5-9 somites, RNA in situ); (Segmentation:1-4 somites, RNA in situ); 2 more
- ltbp3 (latent transforming growth factor beta binding protein 3): (Segmentation:14-19 somites, RNA in situ) PMID:21623370; (Pharyngula:Prim-5, RNA in situ) PMID:23335360; 1 more
- kita: (Pharyngula:Prim-5, RNA in situ) PMID:18068699; (Segmentation:26+ somites, RNA in situ) PMID:10393121; 3 more
- vimr1: (Segmentation:14-19 somites, RNA in situ) PMID:28242612
- cdkn1ca (cyclin dependent kinase inhibitor 1Ca): (Segmentation:14-19 somites, RNA in situ); (Segmentation:14-19 somites, RNA in situ) PMID:21147088; 4 more
- ppib: (Segmentation:20-25 somites, RNA in situ); (Segmentation:26+ somites, RNA in situ); 7 more
- fgf6a: (Segmentation:10-13 somites, RNA in situ); (Segmentation:14-19 somites, RNA in situ); 2 more
- ap3m1: (Segmentation:26+ somites, RNA in situ); (Pharyngula:Prim-5, RNA in situ); 7 more
- ihhb: (Pharyngula:Prim-5, RNA in situ) PMID:25557621; (Pharyngula:Prim-5, RNA in situ) PMID:21317159; 8 more
- cxadr (CXADR cell adhesion molecule): (Segmentation:5-9 somites, RNA in situ); (Segmentation:1-4 somites, RNA in situ); 1 more
- pacsin2: (Segmentation:5-9 somites, RNA in situ); (Segmentation:10-13 somites, RNA in situ); 1 more
- hoxc6a: (Segmentation:10-13 somites, RNA in situ) PMID:9799433; (Segmentation:14-19 somites, RNA in situ) PMID:9799433; 2 more
- map3k4: (Segmentation:10-13 somites, RNA in situ); (Segmentation:5-9 somites, RNA in situ); 1 more
- hps5: (Segmentation:1-4 somites, RNA in situ); (Segmentation:5-9 somites, RNA in situ); 2 more
- col15a1a: (Segmentation:26+ somites, RNA in situ); (Segmentation:20-25 somites, RNA in situ); 11 more
- hspb1: (Hatching:Long-pec, RNA in situ) PMID:18161059; (Pharyngula:Prim-5, RNA in situ) PMID:18037593
- bnip4: (Segmentation:1-4 somites, RNA in situ); (Segmentation:5-9 somites, RNA in situ); 1 more
- rprma: (Pharyngula:Prim-15, RNA in situ) PMID:28562620
- msna: (Segmentation:14-19 somites, RNA in situ)
- lhfpl6: (Segmentation:5-9 somites, RNA in situ); (Segmentation:10-13 somites, RNA in situ); 2 more
- epha4a: (Segmentation:1-4 somites, RNA in situ); (Segmentation:10-13 somites, RNA in situ); 8 more
- cpeb1b (cytoplasmic polyadenylation element binding protein 1b): (Pharyngula:Prim-25, RNA in situ); (Segmentation:20-25 somites, RNA in situ); 4 more
- apln: (Gastrula:Bud, RNA in situ) PMID:17336905; (Pharyngula:Prim-5, RNA in situ) PMID:17336905; 3 more
- mmd (monocyte to macrophage differentiation-associated): (Pharyngula:Prim-5, RNA in situ) PMID:22814753
- apela: (Segmentation:5-9 somites, RNA in situ) PMID:26017639; (Segmentation:20-25 somites, RNA in situ) PMID:26017639; 1 more
- tgfb2: (Pharyngula:Prim-5, RNA in situ) PMID:27499523; (Pharyngula:Prim-5, RNA in situ) PMID:25603803; 4 more
- nherf1a: (Segmentation:5-9 somites, RNA in situ); (Segmentation:1-4 somites, RNA in situ); 1 more
- clic4: (Segmentation:10-13 somites, RNA in situ); (Segmentation:1-4 somites, RNA in situ); 5 more
- nkx3-2: (Larval:Days 7-13, RNA in situ) PMID:17948314; (Pharyngula:Prim-15, RNA in situ) PMID:25476803; 1 more
- egfl6: (Pharyngula:Prim-5, immunohistochemistry) PMID:25952972
- arxa: (Pharyngula:Prim-5, RNA in situ) PMID:15677724
- ptk2ab: (Segmentation:5-9 somites, RNA in situ) PMID:11784077; (Segmentation:14-19 somites, RNA in situ) PMID:11784077; 2 more
- lgr6: (Segmentation:5-9 somites, RNA in situ) PMID:21570488; (Gastrula:Bud, RNA in situ) PMID:21570488
- gpx8: (Segmentation:10-13 somites, RNA in situ); (Segmentation:5-9 somites, RNA in situ); 2 more
- zgc:113691: (Segmentation:5-9 somites, RNA in situ); (Segmentation:1-4 somites, RNA in situ); 2 more
- impdh1b: (Segmentation:1-4 somites, RNA in situ); (Segmentation:5-9 somites, RNA in situ); 1 more
- mfsd6b: (Segmentation:5-9 somites, RNA in situ); (Segmentation:1-4 somites, RNA in situ); 2 more
- lurap1: (Pharyngula:Prim-5, RNA in situ) PMID:27824130
- mpv17: (Segmentation:5-9 somites, RNA in situ); (Segmentation:1-4 somites, RNA in situ); 1 more
- itga4: (Pharyngula:Prim-5, RNA in situ) PMID:31582646; (Pharyngula:Prim-15, RNA in situ) PMID:28179432
- sb:eu538: (Segmentation:10-13 somites, RNA in situ); (Segmentation:5-9 somites, RNA in situ); 1 more
- selenop2: (Segmentation:1-4 somites, RNA in situ); (Segmentation:14-19 somites, RNA in situ); 2 more
- scube3: (Pharyngula:Prim-5, RNA in situ) PMID:22609552; (Segmentation:26+ somites, RNA in situ) PMID:22609552; 1 more
- ddit4: (Segmentation:14-19 somites, RNA in situ)
- uso1 (USO1 vesicle transport factor): (Segmentation:1-4 somites, RNA in situ); (Segmentation:14-19 somites, RNA in situ); 2 more
- ddx18: (Hatching:Long-pec, RNA in situ) PMID:21653321
- id2b: (Pharyngula:Prim-5, RNA in situ); (Segmentation:20-25 somites, RNA in situ); 2 more
- fbln2: (Segmentation:5-9 somites, RNA in situ); (Segmentation:1-4 somites, RNA in situ); 3 more
- tcf4 (transcription factor 4): (Segmentation:10-13 somites, RNA in situ) PMID:21544580; (Segmentation:20-25 somites, RNA in situ) PMID:21544580
- nfybb: (Larval:Day 4, RNA in situ) PMID:19442608; (Larval:Days 7-13, RNA in situ) PMID:19442608
- entpd1: (Segmentation:5-9 somites, RNA in situ); (Segmentation:14-19 somites, RNA in situ); 2 more
- chst12a: (Segmentation:1-4 somites, RNA in situ) PMID:25793894; (Segmentation:14-19 somites, RNA in situ) PMID:25793894
- ptger2a: (Hatching:Long-pec, RNA in situ) PMID:34549801
- mctp2b: (Pharyngula:Prim-5, RNA in situ) PMID:32001375
- myo1cb: (Larval:Protruding-mouth, immunohistochemistry) PMID:23715127
- bcam: (Pharyngula:Prim-25, RNA in situ); (Segmentation:20-25 somites, RNA in situ); 4 more
- kctd12.1: (Segmentation:14-19 somites, RNA in situ)
- lhx1a: (Segmentation:1-4 somites, RNA in situ) PMID:17011543; (Segmentation:5-9 somites, RNA in situ) PMID:10683174; 8 more
- smurf1: (Pharyngula:Prim-5, RNA in situ); (Segmentation:26+ somites, RNA in situ); 5 more
- lman1: (Pharyngula:Prim-5, RNA in situ); (Segmentation:1-4 somites, RNA in situ); 5 more
- hoxa13a: (Pharyngula:Prim-5, RNA in situ) PMID:21971947
- chpfb: (Hatching:Long-pec, RNA in situ) PMID:23703795; (Pharyngula:Prim-25, RNA in situ) PMID:23703795
- ak3: (Segmentation:14-19 somites, RNA in situ)
- fgf4: (Segmentation:10-13 somites, RNA in situ); (Segmentation:5-9 somites, RNA in situ) PMID:32345657; 3 more
- rbmx: (Hatching:Long-pec, RNA in situ) PMID:15895365; (Larval:Protruding-mouth, RNA in situ) PMID:15895365
- kank1a: (Hatching:Long-pec, RNA in situ) PMID:27292017
- cldn3c: (Segmentation:5-9 somites, RNA in situ); (Segmentation:14-19 somites, RNA in situ)
- zfand5a (zinc finger, AN1-type domain 5a): (Segmentation:20-25 somites, RNA in situ); (Segmentation:5-9 somites, RNA in situ)
- im:7142863: (Segmentation:14-19 somites, RNA in situ); (Segmentation:10-13 somites, RNA in situ); 2 more
- lysmd3: (Segmentation:5-9 somites, RNA in situ); (Segmentation:1-4 somites, RNA in situ); 2 more
- cers2a: (Segmentation:10-13 somites, RNA in situ); (Segmentation:1-4 somites, RNA in situ); 2 more
- fam13a: (Segmentation:14-19 somites, RNA in situ)
- rtn4b: (Hatching:Long-pec, RNA in situ) PMID:24755266
- ndel1b (nudE neurodevelopment protein 1-like 1b): (Segmentation:5-9 somites, RNA in situ); (Segmentation:10-13 somites, RNA in situ); 1 more
- cyp20a1: (Segmentation:10-13 somites, RNA in situ); (Segmentation:5-9 somites, RNA in situ); 2 more
- pax2a: (Segmentation:14-19 somites, RNA in situ) PMID:15593328
- b4galt4: (Segmentation:14-19 somites, RNA in situ); (Segmentation:20-25 somites, RNA in situ); 5 more
- robo4: (Segmentation:14-19 somites, RNA in situ) PMID:17708418; (Segmentation:14-19 somites, RNA in situ); 6 more
- col18a1a: (Hatching:Long-pec, RNA in situ) PMID:19895802
- sb:cb226 (sb:cb226): (Segmentation:5-9 somites, RNA in situ); (Segmentation:1-4 somites, RNA in situ); 5 more
- id:ibd2048: (Pharyngula:Prim-5, RNA in situ)
- id3 (inhibitor of DNA binding 3): (Segmentation:5-9 somites, RNA in situ); (Segmentation:10-13 somites, RNA in situ); 1 more
- lamb4: (Pharyngula:Prim-5, RNA in situ) PMID:21246659; (Hatching:Long-pec, RNA in situ) PMID:21246659
- csad: (Segmentation:5-9 somites, RNA in situ); (Segmentation:5-9 somites, RNA in situ) PMID:22907836; 3 more
- nos1apa: (Segmentation:10-13 somites, RNA in situ); (Segmentation:1-4 somites, RNA in situ); 1 more
- rbp5: (Segmentation:10-13 somites, RNA in situ); (Segmentation:1-4 somites, RNA in situ); 1 more
- sema4c: (Segmentation:14-19 somites, RNA in situ)
- zgc:92744 (zgc:92744): (Segmentation:5-9 somites, RNA in situ); (Segmentation:1-4 somites, RNA in situ); 2 more
- sec61b: (Segmentation:5-9 somites, RNA in situ); (Segmentation:10-13 somites, RNA in situ); 2 more
- dusp4: (Segmentation:10-13 somites, RNA in situ); (Segmentation:5-9 somites, RNA in situ); 1 more
- cnn3a: (Segmentation:20-25 somites, RNA in situ); (Segmentation:1-4 somites, RNA in situ); 3 more
- crim1 (cysteine rich transmembrane BMP regulator 1 (chordin-like)): (Segmentation:14-19 somites, RNA in situ) PMID:16524703; (Segmentation:10-13 somites, RNA in situ) PMID:16524703; 1 more
- ghra: (Hatching:Long-pec, RNA in situ) PMID:20230916; (Pharyngula:Prim-15, RNA in situ) PMID:20230916
- ctcf (CCCTC-binding factor (zinc finger protein)): (Pharyngula:Prim-5, RNA in situ) PMID:16647825
- serp1: (Segmentation:10-13 somites, RNA in situ); (Pharyngula:Prim-5, RNA in situ); 5 more
- celsr1a: (Hatching:Long-pec, RNA in situ) PMID:35213071; (Pharyngula:Prim-15, RNA in situ) PMID:35213071
- ankha: (Larval:Day 4, RNA in situ) PMID:39311118; (Larval:Protruding-mouth, RNA in situ) PMID:39311118; 1 more
- plod3: (Segmentation:26+ somites, RNA in situ); (Pharyngula:Prim-5, RNA in situ); 10 more
- sb:eu251 (sb:eu251): (Segmentation:20-25 somites, RNA in situ); (Segmentation:26+ somites, RNA in situ); 1 more
- rab13: (Segmentation:1-4 somites, RNA in situ); (Segmentation:20-25 somites, RNA in situ); 5 more
- noto: (Segmentation:10-13 somites, RNA in situ) PMID:15833916; (Segmentation:20-25 somites, RNA in situ) PMID:18419805; 6 more
- camk2n2b: (Segmentation:1-4 somites, RNA in situ); (Segmentation:10-13 somites, RNA in situ); 1 more
- matn1: (Larval:Day 5, immunohistochemistry) PMID:15588228
- celsr1b: (Larval:Protruding-mouth, RNA in situ) PMID:35213071; (Pharyngula:Prim-15, RNA in situ) PMID:35213071; 1 more
- ptpn2b: (Segmentation:26+ somites, RNA in situ); (Pharyngula:Prim-15, RNA in situ); 3 more
- im:7144261: (Segmentation:14-19 somites, RNA in situ); (Pharyngula:High-pec, RNA in situ); 11 more
- pank1b: (Segmentation:1-4 somites, RNA in situ); (Segmentation:10-13 somites, RNA in situ); 1 more
- ift80: (Larval:Protruding-mouth, RNA in situ) PMID:20207966; (Pharyngula:Prim-5, RNA in situ) PMID:20207966; 1 more
- sox11a: (Segmentation:10-13 somites, RNA in situ); (Segmentation:5-9 somites, RNA in situ); 1 more
- hspb11: (Hatching:Long-pec, RNA in situ) PMID:18161059
- oprd1b: (Hatching:Long-pec, RNA in situ) PMID:23226419
- tgm2b: (Hatching:Pec-fin, RNA in situ) PMID:21809079; (Hatching:Long-pec, RNA in situ) PMID:21809079
- baiap2l1a: (Segmentation:26+ somites, RNA in situ); (Segmentation:20-25 somites, RNA in situ); 2 more
- npy8ar: (Hatching:Pec-fin, RNA in situ) PMID:15891072
- notch2: (Segmentation:5-9 somites, RNA in situ); (Pharyngula:Prim-5, RNA in situ) PMID:25952972; 2 more
- mob1bb: (Segmentation:5-9 somites, RNA in situ); (Segmentation:1-4 somites, RNA in situ); 1 more
- clrn2: (Adult, RT-PCR) PMID:33496845
- ssr1: (Segmentation:26+ somites, RNA in situ); (Segmentation:5-9 somites, RNA in situ); 4 more
- sec24d: (Segmentation:20-25 somites, RNA in situ) PMID:20442775
- spry1: (Segmentation:26+ somites, RNA in situ) PMID:18729221; (Larval:Day 5, RNA in situ) PMID:18729221; 1 more
- acsbg2 (acyl-CoA synthetase bubblegum family member 2): (Segmentation:10-13 somites, RNA in situ); (Segmentation:5-9 somites, RNA in situ); 1 more
- dtnba: (Segmentation:20-25 somites, RNA in situ) PMID:18042440; (Segmentation:10-13 somites, RNA in situ); 4 more
- hoxb4a: (Pharyngula:Prim-5, RNA in situ) PMID:18627100
- fadd: (Segmentation:14-19 somites, RNA in situ) PMID:16888647; (Pharyngula:Prim-5, RNA in situ) PMID:16888647
- uqcrfs1: (Segmentation:1-4 somites, RNA in situ); (Segmentation:10-13 somites, RNA in situ); 1 more
- fzd2: (Segmentation:5-9 somites, RNA in situ); (Segmentation:5-9 somites, RNA in situ) PMID:11477686; 4 more
- tmco1: (Segmentation:14-19 somites, RNA in situ); (Segmentation:1-4 somites, RNA in situ); 2 more
- igdcc3: (Segmentation:14-19 somites, RNA in situ)
- bmpr1ba: (Segmentation:14-19 somites, RNA in situ)
- slc39a14: (Segmentation:14-19 somites, RNA in situ); (Segmentation:26+ somites, RNA in situ); 5 more
- hspb9l: (Hatching:Long-pec, RNA in situ) PMID:22205996; (Hatching:Long-pec, RNA in situ) PMID:18161059
- pik3c2a: (Segmentation:10-13 somites, RNA in situ); (Segmentation:14-19 somites, RNA in situ); 5 more
- hmcn1: (Segmentation:14-19 somites, RNA in situ)
- rptor: (Hatching:Long-pec, RNA in situ) PMID:23972986
- cited4b: (Segmentation:5-9 somites, RNA in situ); (Gastrula:Bud, RNA in situ) PMID:23789100; 2 more
- cdk5rap3: (Segmentation:5-9 somites, RNA in situ); (Segmentation:1-4 somites, RNA in situ); 2 more
- col27a1b: (Segmentation:5-9 somites, RNA in situ) PMID:20041163; (Segmentation:10-13 somites, RNA in situ) PMID:20041163
- irf6: (Hatching:Long-pec, RNA in situ) PMID:15939375
- abca1a: (Segmentation:1-4 somites, RNA in situ); (Segmentation:5-9 somites, RNA in situ); 1 more
- cep290: (Larval:Day 5, RNA in situ) PMID:21257638
- sec61g: (Segmentation:1-4 somites, RNA in situ); (Segmentation:5-9 somites, RNA in situ); 2 more
- ucp2: (Segmentation:5-9 somites, RNA in situ); (Segmentation:10-13 somites, RNA in situ); 2 more
- vgll2b: (Segmentation:14-19 somites, RNA in situ) PMID:17916448; (Segmentation:5-9 somites, RNA in situ) PMID:17916448; 2 more
- slc25a24: (Segmentation:1-4 somites, RNA in situ); (Segmentation:10-13 somites, RNA in situ); 1 more
- nkx2.2a: (Segmentation:14-19 somites, RNA in situ) PMID:18284698; (Pharyngula:Prim-5, RNA in situ) PMID:18815277
- im:7151244: (Segmentation:5-9 somites, RNA in situ); (Segmentation:1-4 somites, RNA in situ); 1 more
- rhov: (Pharyngula:Prim-5, RNA in situ) PMID:20405038; (Hatching:Long-pec, RNA in situ) PMID:20405038
- ptbp1b: (Segmentation:5-9 somites, RNA in situ)
- pcsk9: (Segmentation:5-9 somites, RNA in situ) PMID:16893422
- nfixa: (Segmentation:5-9 somites, RNA in situ) PMID:23482488
- hoxa4a: (Pharyngula:Prim-5, RNA in situ) PMID:18627100
- kiaa0319: (Larval:Day 4, RNA in situ) PMID:30950042; (Larval:Day 5, RNA in situ) PMID:30950042; 3 more
- tbxtb (T-box transcription factor Tb): (Segmentation:20-25 somites, RNA in situ) PMID:18606146; (Pharyngula:Prim-5, RNA in situ) PMID:18606146; 3 more
- gatad1: (Hatching:Long-pec, RNA in situ) PMID:28955713
- id2a: (Segmentation:26+ somites, RNA in situ); (Segmentation:26+ somites, RNA in situ) PMID:16252281; 6 more
- slc4a2b: (Segmentation:5-9 somites, RNA in situ); (Segmentation:10-13 somites, RNA in situ); 2 more
- calua (calumenin a): (Segmentation:5-9 somites, RNA in situ); (Segmentation:14-19 somites, RNA in situ); 5 more
- myo1b: (Segmentation:14-19 somites, RNA in situ) PMID:18078791
- gstt1a: (Pharyngula:Prim-5, RNA in situ); (Segmentation:14-19 somites, RNA in situ); 4 more
- cav3: (Pharyngula:High-pec, RNA in situ); (Segmentation:20-25 somites, RNA in situ); 9 more
- cd34 (CD34 molecule): (Segmentation:5-9 somites, RNA in situ); (Segmentation:14-19 somites, RNA in situ); 2 more
- cmasa: (Segmentation:10-13 somites, RNA in situ); (Segmentation:5-9 somites, RNA in situ); 2 more
- dnah10: (Pharyngula:Prim-5, RNA in situ) PMID:29843777
- hdr: (Segmentation:26+ somites, RNA in situ); (Segmentation:5-9 somites, RNA in situ); 7 more
- matn4: (Pharyngula:Prim-5, RNA in situ); (Segmentation:26+ somites, RNA in situ); 1 more
- sdc2 (syndecan 2): (Segmentation:10-13 somites, RNA in situ); (Segmentation:14-19 somites, RNA in situ); 2 more
- large2: (Segmentation:1-4 somites, RNA in situ) PMID:18632251
- gmppb: (Segmentation:5-9 somites, RNA in situ); (Segmentation:14-19 somites, RNA in situ); 2 more
- nus1: (Pharyngula:Prim-5, RNA in situ) PMID:20813898
- im:6910558 (im:6910558): (Segmentation:5-9 somites, RNA in situ); (Segmentation:10-13 somites, RNA in situ); 2 more
- preb (prolactin regulatory element binding): (Segmentation:14-19 somites, RNA in situ); (Segmentation:10-13 somites, RNA in situ); 2 more
- ift81: (Segmentation:5-9 somites, RNA in situ) PMID:15269167
- slc3a2a: (Segmentation:14-19 somites, RNA in situ)
- tob1a: (Gastrula:Bud, RNA in situ) PMID:16890162; (Segmentation:10-13 somites, RNA in situ); 4 more
- ada2a: (Hatching:Long-pec, RNA in situ) PMID:24552284
- nid2a: (Segmentation:1-4 somites, RNA in situ); (Segmentation:5-9 somites, RNA in situ); 1 more
- dre-mir-731: (Larval:Day 4, RNA in situ) PMID:26265472
- tcf25: (Segmentation:5-9 somites, RNA in situ); (Segmentation:10-13 somites, RNA in situ); 1 more
- fgf21: (Hatching:Long-pec, RNA in situ) PMID:16612391; (Pharyngula:Prim-25, RNA in situ) PMID:16612391; 1 more
- gid8b: (Segmentation:10-13 somites, RNA in situ); (Segmentation:1-4 somites, RNA in situ); 2 more
- tsc22d1: (Segmentation:14-19 somites, RNA in situ); (Segmentation:5-9 somites, RNA in situ); 5 more
- tacc2 (transforming, acidic coiled-coil containing protein 2): (Segmentation:26+ somites, RNA in situ); (Pharyngula:Prim-15, RNA in situ); 7 more
- cav1: (Segmentation:20-25 somites, RNA in situ); (Hatching:Long-pec, RNA in situ) PMID:17148682; 8 more
- tenm3: (Segmentation:1-4 somites, RNA in situ); (Gastrula:Bud, RNA in situ) PMID:10495292; 3 more
- snip1: (Gastrula:Bud, RNA in situ) PMID:21831412
- cnn2: (Segmentation:5-9 somites, RNA in situ); (Pharyngula:Prim-15, RNA in situ) PMID:16317011; 1 more

Structure: notochord
Rod-like principal supportive element of the embryo and larva, present in the midline just ventral to the neural tube, and differentiating during the segmentation period to form large vacuolated epithelial cells and a surrounding sheath of fibrous and elastic layers. Layering of the sheath may differ in structure, thickness and development among groups; in cypriniforms there are actually three very thin layers to the sheath. A functional, well developed notochord is present throughout life in certain basal fish groups but not in cypriniforms.
Identifier: ZFA:0000135
Synonyms: notocord
Parent terms: is a anatomical entity; is a portion of tissue
Child terms with annotated genes: notochord posterior region (35); notochord outer sheath cell (10); notochord inner cell (3)
